Structure: male
Organism: Caenorhabditis elegans
Source: Alliance of Genome Resources curated wild-type expression
Gonochoristic organism that can produce male gametes.
Identifier: WBbt:0007850
Parent terms: is a organism
Child terms with annotated genes: male-specific anatomical entity (269)

Genes expressed here (187):
- str-164: (Nematoda Life Stage, in situ reporter) PMID:30792215
- met-2: (Nematoda Life Stage, expression assay) PMID:30794539; (Nematoda Life Stage, immunohistochemistry) PMID:30794539
- hrde-2: (Nematoda Life Stage, expression assay) PMID:32348780
- gei-8: (Nematoda Life Stage, in situ reporter) PMID:23484030
- mapk-15: (Nematoda Life Stage, in situ reporter) PMID:28745435
- elt-2: (Nematoda Life Stage, in situ reporter) PMID:9659934; (Nematoda Life Stage, immunohistochemistry) PMID:9659934
- str-116 (Serpentine receptor class r-10): (Nematoda Life Stage, in situ reporter) PMID:30792215
- plp-1: (Nematoda Life Stage, in situ reporter) PMID:33051256; (Nematoda Life Stage, immunohistochemistry) PMID:33051256
- nlp-14: (Nematoda Life Stage, in situ reporter) PMID:23577128
- daf-7: (larva Ce, RNA in situ) PMID:28117661
- rab-28: (Nematoda Life Stage, in situ reporter) PMID:32101165
- odr-10: (L3 larva Ce, in situ reporter) PMID:25438941; (Nematoda Life Stage, in situ reporter) PMID:32707065
- daf-16: (L4 larva Ce, in situ reporter) PMID:29493066; (adult Ce, in situ reporter) PMID:29493066
- pck-1: (Nematoda Life Stage, in situ reporter) PMID:32240955
- fer-1: (Nematoda Life Stage, RNA in situ) PMID:9175703
- kgb-1: (Nematoda Life Stage, in situ reporter) PMID:25500773
- far-1: (Nematoda Life Stage, expression assay) PMID:12502713
- sma-3: (Nematoda Life Stage, in situ reporter) PMID:21408209
- nrde-3: (all stages Ce, expression assay) PMID:36790166
- sid-2: (Nematoda Life Stage, expression assay) PMID:35334227
- ubc-9: (Nematoda Life Stage, in situ reporter) PMID:24933177
- alg-1 (Protein argonaute-1): (all stages Ce, expression assay) PMID:36790166
- ser-6: (Nematoda Life Stage, in situ reporter) PMID:30988167
- nlp-17: (comma embryo Ce, in situ reporter) PMID:37426742; (2-fold embryo Ce, in situ reporter) PMID:37426742; 5 more
- odr-2: (Nematoda Life Stage, in situ reporter) PMID:33378642
- unc-54: (Nematoda Life Stage, RNA in situ) PMID:11997343; (Nematoda Life Stage, immunohistochemistry) PMID:11997343
- npr-28: (Nematoda Life Stage, in situ reporter) PMID:29120414
- ida-1: (Nematoda Life Stage, in situ reporter) PMID:11086294; (Nematoda Life Stage, immunohistochemistry) PMID:15180830
- tni-1: (Nematoda Life Stage, RNA in situ) PMID:14747334
- prg-1: (all stages Ce, expression assay) PMID:36790166
- comp-1: (Nematoda Life Stage, in situ reporter) PMID:25789512
- vbh-1: (Nematoda Life Stage, immunohistochemistry) PMID:17868112
- bec-1: (adult Ce, in situ reporter) PMID:17890369
- flp-6: (Nematoda Life Stage, in situ reporter) PMID:33378642
- sra-1: (Nematoda Life Stage, in situ reporter) PMID:7585938
- aqp-8: (Nematoda Life Stage, in situ reporter) PMID:23334498
- dat-1: (Nematoda Life Stage, in situ reporter) PMID:33378642
- dmd-3: (L3 larva Ce, in situ reporter) PMID:38880276; (L3 larva Ce, expression assay) PMID:38880276; 6 more
- set-17: (L4 larva Ce, in situ reporter) PMID:29702639; (adult Ce, in situ reporter) PMID:29702639
- lin-29: (adult Ce, expression assay) PMID:30599092; (L4 larva Ce, expression assay) PMID:30599092; 2 more
- hrde-1 (Argonaute protein hrde-1): (all stages Ce, expression assay) PMID:36790166
- unc-17: (Nematoda Life Stage, expression assay) PMID:30599092; (Nematoda Life Stage, in situ reporter) PMID:11747813
- srab-13: (Nematoda Life Stage, in situ reporter) PMID:30792215
- egl-5: (Nematoda Life Stage, immunohistochemistry) PMID:10049576
- plg-1: (Nematoda Life Stage, in situ reporter) PMID:18633349
- glb-26: (Nematoda Life Stage, in situ reporter) PMID:23251335
- ceh-63: (Nematoda Life Stage, in situ reporter) PMID:22207033
- alg-2: (all stages Ce, expression assay) PMID:36790166
- far-5: (Nematoda Life Stage, expression assay) PMID:12502713
- cat-2 (Biopterin-dependent aromatic amino acid hydroxylase family profile domain-containing protein;Tyrosine 3-monooxygenase): (Nematoda Life Stage, in situ reporter) PMID:24915976
- fem-1 (Sex-determining protein fem-1): (Nematoda Life Stage, in situ reporter) PMID:8862524; (Nematoda Life Stage, western) PMID:8862524; 1 more
- clec-64: (Nematoda Life Stage, in situ reporter) PMID:27732864
- shn-1 (Protein shank): (Nematoda Life Stage, immunohistochemistry) PMID:15013747
- sago-2: (adult Ce, expression assay) PMID:36790166; (larva Ce, expression assay) PMID:36790166
- srt-12: (Nematoda Life Stage, in situ reporter) PMID:30792215
- far-3: (Nematoda Life Stage, expression assay) PMID:12502713
- try-5: (Nematoda Life Stage, in situ reporter) PMID:22125495
- tni-3: (Nematoda Life Stage, RNA in situ) PMID:14747334
- puf-8: (Nematoda Life Stage, in situ reporter) PMID:12546787
- trx-1: (Nematoda Life Stage, in situ reporter) PMID:30953965
- srt-7: (Nematoda Life Stage, in situ reporter) PMID:30792215
- spe-12: (Nematoda Life Stage, immunohistochemistry) PMID:10224255
- ceh-7: (Nematoda Life Stage, in situ reporter) PMID:9914419
- srx-76: (Nematoda Life Stage, in situ reporter) PMID:30792215
- str-44: (Nematoda Life Stage, in situ reporter) PMID:30792215
- del-1: (Nematoda Life Stage, in situ reporter) PMID:28677525
- lep-5: (L2 larva Ce, in situ reporter) PMID:30956008; (Nematoda Life Stage, RNA in situ) PMID:30956008; 1 more
- acn-1: (Nematoda Life Stage, in situ reporter) PMID:14559923
- ins-39: (Nematoda Life Stage, in situ reporter) PMID:38769103; (Nematoda Life Stage, expression assay) PMID:38769103
- tmc-1: (Nematoda Life Stage, in situ reporter) PMID:36369281
- col-19: (Nematoda Life Stage, in situ reporter) PMID:12619137
- fkh-6: (L1 larva Ce, expression assay) PMID:32550370; (L1-L2 molt Ce, expression assay) PMID:32550370
- fkh-8 (Forkhead box protein pes-1): (newly molted young adult hermaphrodite Ce, in situ reporter) PMID:37449480
- srj-54: (adult Ce, in situ reporter) PMID:30599092
- unc-31: (adult Ce, expression assay) PMID:36302635
- pck-2: (Nematoda Life Stage, expression assay) PMID:32240955
- dop-6: (Nematoda Life Stage, in situ reporter) PMID:33378642
- fox-1: (Nematoda Life Stage, western) PMID:9927456
- ces-2: (Nematoda Life Stage, RT-PCR) PMID:38769103
- F49C5.12: (Nematoda Life Stage, in situ reporter) PMID:30416013
- mig-13 (Abnormal cell migration protein 13): (Nematoda Life Stage, in situ reporter) PMID:28677525
- gskl-2: (Nematoda Life Stage, expression assay) PMID:35635101
- srg-14: (Nematoda Life Stage, in situ reporter) PMID:29293491
- spe-39: (Nematoda Life Stage, immunohistochemistry) PMID:14504223
- egl-2: (Nematoda Life Stage, expression assay) PMID:32240955
- wago-4: (all stages Ce, expression assay) PMID:36790166
- tph-1: (Nematoda Life Stage, in situ reporter) PMID:30150774; (Nematoda Life Stage, in situ reporter) PMID:33378642; 1 more
- far-2: (Nematoda Life Stage, expression assay) PMID:12502713
- smrc-1: (Nematoda Life Stage, expression assay) PMID:30794539
- daz-1: (Nematoda Life Stage, RNA in situ)
- wago-10: (L4 larva Ce, expression assay) PMID:36790166
- mbr-1: (Nematoda Life Stage, in situ reporter) PMID:33378642
- chpf-1: (Nematoda Life Stage, in situ reporter) PMID:26561640
- gpa-18: (Nematoda Life Stage, in situ reporter) PMID:33378642
- spe-27: (Nematoda Life Stage, RNA in situ) PMID:8722776
- clec-199: (Nematoda Life Stage, in situ reporter) PMID:27732864
- unc-103: (Nematoda Life Stage, in situ reporter) PMID:12684455
- alg-4: (L4 larva Ce, expression assay) PMID:36790166
- mom-2: (Nematoda Life Stage, in situ reporter) PMID:19154732
- F25H8.16: (Nematoda Life Stage, in situ reporter) PMID:29481869
- dmd-5: (Nematoda Life Stage, in situ reporter) PMID:27144354
- spe-26: (Nematoda Life Stage, RNA in situ) PMID:7744249
- his-70: (Nematoda Life Stage, expression assay) PMID:29636369
- spp-14: (Nematoda Life Stage, northern) PMID:3735423
- ppw-1: (all stages Ce, expression assay) PMID:36790166
- gld-1: (Nematoda Life Stage, immunohistochemistry) PMID:8948583
- chpf-2: (Nematoda Life Stage, in situ reporter) PMID:26561640
- ttll-11: (Nematoda Life Stage, in situ reporter) PMID:29129530
- flp-18: (Nematoda Life Stage, in situ reporter) PMID:33378642; (Nematoda Life Stage, in situ reporter) PMID:28677525
- lnkn-1: (L3 larva Ce, in situ reporter) PMID:25437307; (adult Ce, in situ reporter) PMID:25437307; 1 more
- his-72: (all stages Ce, expression assay) PMID:29636369
- glp-1: (Nematoda Life Stage, expression assay) PMID:32626848
- avr-15: (L4 larva Ce, in situ reporter) PMID:28677525; (L3 larva Ce, in situ reporter) PMID:28677525; 1 more
- apl-1: (Nematoda Life Stage, northern) PMID:3735423
- far-7: (Nematoda Life Stage, expression assay) PMID:12502713
- klp-6: (Nematoda Life Stage, in situ reporter) PMID:33378642
- ser-3: (Nematoda Life Stage, in situ reporter) PMID:30988167
- cgh-1: (Nematoda Life Stage, immunohistochemistry) PMID:11546739
- wago-1: (all stages Ce, expression assay) PMID:36790166
- csr-1: (Nematoda Life Stage, immunohistochemistry) PMID:24360276; (all stages Ce, expression assay) PMID:36790166
- flp-26: (Nematoda Life Stage, in situ reporter) PMID:33378642
- unc-119: (Nematoda Life Stage, in situ reporter) PMID:8582641
- nhr-23: (Nematoda Life Stage, expression assay) PMID:33060131; (L4 larva Ce, expression assay) PMID:33060131
- unc-6: (L3 larva Ce, RNA in situ) PMID:29429615; (L1 larva Ce, RNA in situ) PMID:29429615; 3 more
- vglu-2: (adult Ce, expression assay) PMID:31776169; (larva Ce, expression assay) PMID:31776169
- cdc-25.4: (adult Ce, RT-PCR) PMID:27770028; (L4 larva Ce, RT-PCR) PMID:27770028; 1 more
- vsra-1 (Piwi domain-containing protein): (all stages Ce, expression assay) PMID:36790166
- nmr-1: (Nematoda Life Stage, in situ reporter) PMID:36369281
- his-74: (all stages Ce, expression assay) PMID:29636369
- nhr-7: (adult male Ce, in situ reporter) PMID:22901814
- srb-16: (Nematoda Life Stage, in situ reporter) PMID:28662030
- ergo-1: (all stages Ce, expression assay) PMID:36790166
- spe-4: (Nematoda Life Stage, immunohistochemistry) PMID:9819355
- cat-1: (Nematoda Life Stage, immunohistochemistry) PMID:9870940
- pdfr-1 (Calcitonin receptor-like protein 1): (Nematoda Life Stage, in situ reporter) PMID:33378642
- rde-1: (all stages Ce, expression assay) PMID:36790166
- cdc-25.2: (Nematoda Life Stage, in situ reporter) PMID:27923661
- bas-1: (Nematoda Life Stage, in situ reporter) PMID:33378642; (Nematoda Life Stage, in situ reporter) PMID:24915976
- fem-3: (Nematoda Life Stage, in situ reporter) PMID:16254074
- trf-1 (TNF Receptor Associated Factor (TRAF) homolog): (Nematoda Life Stage, in situ reporter) PMID:30416013
- scc-1 (Sister chromatid cohesion protein 1): (Nematoda Life Stage, immunohistochemistry) PMID:12808038
- octr-1: (Nematoda Life Stage, in situ reporter) PMID:30988167
- alg-5: (adult Ce, expression assay) PMID:36790166; (L3 larva Ce, expression assay) PMID:36790166; 2 more
- nyn-3: (Nematoda Life Stage, expression assay) PMID:35947655
- hsp-90: (Nematoda Life Stage, immunohistochemistry) PMID:12950278; (Nematoda Life Stage, RNA in situ) PMID:12950278
- srp-2: (Nematoda Life Stage, in situ reporter) PMID:14739286
- alg-3: (L4 larva Ce, expression assay) PMID:36790166
- gskl-1: (Nematoda Life Stage, expression assay) PMID:35635101
- tra-1: (L4 larva Ce, expression assay) PMID:32707065; (adult Ce, expression assay) PMID:32707065; 1 more
- gld-3: (Nematoda Life Stage, immunohistochemistry) PMID:12431376
- spe-44: (Nematoda Life Stage, immunohistochemistry) PMID:22570621
- lgc-35: (Nematoda Life Stage, in situ reporter) PMID:25673867
- cdh-3: (Nematoda Life Stage, in situ reporter) PMID:9012534
- flp-3: (Nematoda Life Stage, in situ reporter) PMID:34465863
- mec-12: (Nematoda Life Stage, in situ reporter) PMID:36369281
- str-260 (Serpentine receptor class r-10;Seven TM Receptor): (Nematoda Life Stage, in situ reporter) PMID:30792215
- bnc-1: (Nematoda Life Stage, expression assay) PMID:28677525
- cylc-2: (Nematoda Life Stage, expression assay) PMID:33029584
- ceh-13: (Nematoda Life Stage, in situ reporter) PMID:12812794
- let-711: (Nematoda Life Stage, northern) PMID:23843623
- goa-1: (embryo Ce, in situ reporter) PMID:31776761; (adult Ce, RT-PCR) PMID:31776761; 1 more
- rcan-1: (Nematoda Life Stage, in situ reporter) PMID:27871170
- swm-1: (Nematoda Life Stage, expression assay) PMID:30470702; (adult Ce, in situ reporter) PMID:30470702; 2 more
- frpr-16: (Nematoda Life Stage, in situ reporter) PMID:34465863
- dmd-10: (Nematoda Life Stage, in situ reporter) PMID:27144354
- ddo-3: (adult Ce, in situ reporter) PMID:30387556; (L3 larva Ce, in situ reporter) PMID:30387556; 4 more
- sago-1: (all stages Ce, expression assay) PMID:36790166
- cpr-1: (Nematoda Life Stage, northern); (Nematoda Life Stage, RNA in situ)
- egl-46: (Nematoda Life Stage, in situ reporter) PMID:12954713
- dbl-1: (Nematoda Life Stage, in situ reporter) PMID:10021351
- sra-6 (Serpentine receptor class alpha-6): (Nematoda Life Stage, in situ reporter) PMID:7585938
- gpa-7 (Guanine nucleotide-binding protein alpha-7 subunit): (Nematoda Life Stage, in situ reporter) PMID:10192394
- unc-71: (Nematoda Life Stage, immunohistochemistry) PMID:8970152
- srj-49: (Nematoda Life Stage, RT-PCR) PMID:38769103
- srj-38: (Nematoda Life Stage, in situ reporter) PMID:29293491
- kqt-2: (Nematoda Life Stage, in situ reporter) PMID:30775442
- mab-3: (adult Ce, expression assay) PMID:30599092; (L4 larva Ce, expression assay) PMID:30599092
- ifa-4: (Nematoda Life Stage, expression assay) PMID:29945901
- lov-1: (Nematoda Life Stage, in situ reporter) PMID:12411744
- far-6: (Nematoda Life Stage, expression assay) PMID:12502713
- cct-1: (Nematoda Life Stage, in situ reporter) PMID:9434769
- nlp-10: (Nematoda Life Stage, in situ reporter) PMID:11717458
- srd-1: (Nematoda Life Stage, in situ reporter) PMID:30792215
- ppw-2: (all stages Ce, expression assay) PMID:36790166
- egl-1: (Nematoda Life Stage, in situ reporter) PMID:10458607
- ccr-4: (Nematoda Life Stage, immunohistochemistry) PMID:23843623
- spe-18: (adult Ce, western) PMID:33558389

Further genes annotated to more specific terms (219):
ced-3 unc-40 cysl-1 unc-53 let-70 srj-21 cwn-1 pam-1 npr-10 che-2 zmp-1 nck-1 pros-1 ccpp-1 cul-3 egl-17 rgba-1 yif-1 mig-2 pkd-2 gar-3 nhr-67 lin-11 sorb-1 sin-3
che-13 srj-22 srd-32 pezo-1 pkc-1 hlh-12 mab-9 sra-14 evl-20 flp-22 pqn-41 nlp-8 R01E6.5 gly-2 srw-97 osm-3 srh-71 efhc-1 seb-3 daf-19 dmsr-12 cil-7 ace-1 madd-2 mab-5
unc-68 osm-6 nhr-60 hlh-11 acr-16 sop-3 pry-1 rig-6 angl-1 srab-8 ldb-1 mab-23 unc-73 unc-25 gsa-1 ntr-1 unc-45 nhr-153 egl-8 swd-2.2 dop-2 lin-32 etr-1 him-4 nhr-207
cho-1 gpa-1 trak-1 elp-1 unc-62 nhr-208 B0207.5 cwp-5 bbs-2 srj-27 snf-11 wrm-1 arx-7 mab-21 pop-1 rbx-1 ceh-34 set-16 unc-63 ntc-1 eat-20 flp-13 osm-9 unc-29 ins-2
rme-4 bbs-5 plx-1 efa-6 Y39B6A.9 mab-7 bbs-8 sek-1 atp-2 daf-37 flp-19 srg-5 arl-13 srr-1 flp-17 gon-1 nob-1 ncs-4 eat-4 unc-38 hlh-2 ceh-30 unc-46 osm-12 mig-5
ptc-3 tba-6 flp-5 pag-3 lin-3 unc-43 let-60 bli-1 rabs-5 chn-1 lin-44 mec-6 top-1 flp-12 dig-1 pdf-1 nhr-206 srh-270 unc-27 sto-3 hlh-8 ntr-2 lev-11 elt-1 itr-1
ina-1 sphk-1 osm-5 mab-20 set-1 nphp-4 lin-39 pax-3 stam-1 daf-25 ser-1 hsp-43 egl-15 ram-5 ser-2 efn-4 smc-4 bar-1 avr-14 crim-1 acc-2 tbb-4 sti-1 bbs-1 unc-86
bro-1 tba-9 cki-1 rnt-1 pes-8 unc-55 nphp-1 csb-1 msp-3 lin-17 arl-6 glr-2 cnx-1 shl-1 plx-2 smp-2 srh-210 flp-21 cye-1 smp-1 flp-8 unc-47 eor-1 unc-7 srh-11
ten-1 srsx-18 him-1 mab-31 unc-130 dop-4 cog-1 srr-7 unc-59 lag-2 mcm-3 srx-45 cln-3.1 unc-5 nphp-2 enpp-1 acr-18 nlg-1 plc-3
